Set: nfkbil1
Species: Homo sapiens
Database: Harmonizome dataset GeneRIF Biological Term Annotations
Description: nuclear factor of kappa light polypeptide gene enhancer in B-cells inhibitor-like 1. This gene encodes a divergent member of the I-kappa-B family of proteins. Its function has not been determined. The gene lies within the major histocompatibility complex (MHC) class I region on chromosome 6. Multiple transcript variants encoding different isoforms have been found for this gene. [provided by RefSeq, Jan 2009] (NCBI Entrez Gene Database, 4795)
Set type: biological term
Association: gene-biological term associations from literature-supported statements describing functions of genes
Measurement: association by literature curation

Genes (2):
NFKBIL1, HLA-DPB1
